Organism: Mus musculus
Source: miEAA, GO Annotations indirect mature

microRNAs (114):
mmu-miR-466q mmu-miR-219a-5p mmu-miR-101a-3p mmu-miR-1195 mmu-miR-706 mmu-miR-497a-5p mmu-miR-1264-3p mmu-miR-9-5p mmu-miR-1907 mmu-miR-339-5p mmu-miR-34a-5p mmu-miR-133a-3p mmu-miR-144-3p mmu-miR-204-5p mmu-miR-7b-5p mmu-miR-466i-3p mmu-miR-3552 mmu-miR-1190 mmu-miR-149-5p mmu-miR-466f-3p mmu-miR-669c-3p mmu-miR-1943-5p mmu-miR-1b-5p mmu-miR-3080-3p mmu-miR-362-3p
mmu-let-7e-5p mmu-miR-298-5p mmu-miR-5101 mmu-miR-466d-5p mmu-miR-1927 mmu-miR-3082-5p mmu-miR-758-3p mmu-miR-151-5p mmu-miR-342-3p mmu-miR-199a-5p mmu-miR-206-3p mmu-miR-1199-5p mmu-miR-362-5p mmu-miR-466i-5p mmu-miR-3089-5p mmu-miR-297a-5p mmu-miR-27b-3p mmu-miR-410-3p mmu-miR-134-5p mmu-miR-29b-3p mmu-miR-466m-3p mmu-miR-466k mmu-miR-26a-5p mmu-miR-15b-5p mmu-miR-466g
mmu-miR-223-3p mmu-miR-15a-5p mmu-miR-709 mmu-miR-322-5p mmu-miR-135b-5p mmu-miR-186-5p mmu-miR-10b-5p mmu-miR-195a-5p mmu-miR-425-5p mmu-miR-361-5p mmu-miR-882 mmu-miR-3470a mmu-miR-5135 mmu-miR-31-5p mmu-miR-185-5p mmu-miR-17-5p mmu-miR-181a-5p mmu-miR-16-5p mmu-miR-690 mmu-miR-138-5p mmu-miR-692 mmu-miR-344d-3p mmu-miR-124-3p mmu-miR-329-3p mmu-miR-27a-5p
mmu-miR-1968-5p mmu-miR-466l-5p mmu-miR-883b-3p mmu-miR-3473a mmu-miR-466l-3p mmu-miR-19b-3p mmu-miR-546 mmu-miR-3473c mmu-miR-876-5p mmu-miR-200a-3p mmu-miR-340-5p mmu-miR-101b-3p mmu-miR-467f mmu-miR-451a mmu-miR-503-5p mmu-miR-1912-3p mmu-miR-146a-5p mmu-miR-135a-5p mmu-miR-20a-5p mmu-miR-217-5p mmu-miR-292a-5p mmu-miR-669f-3p mmu-miR-377-3p mmu-miR-5113 mmu-miR-695
mmu-miR-146b-5p mmu-miR-129-5p mmu-miR-150-5p mmu-miR-1941-3p mmu-miR-541-5p mmu-miR-290a-5p mmu-miR-344e-3p mmu-miR-883a-3p mmu-miR-182-5p mmu-miR-466o-3p mmu-miR-22-3p mmu-miR-27a-3p mmu-miR-10a-5p mmu-miR-301b-3p

microRNA set: white fat cell differentiation (GO:0050872)
